# SART1

Organism: Homo sapiens
Source: Harmonizome dataset Pathway Commons Protein-Protein Interactions
Set type: interacting protein
Association: protein-protein associations from low-throughput or high-throughput protein-protein interaction data
Measurement: association by data aggregation

squamous cell carcinoma antigen recognized by T cells. This gene encodes two proteins, the SART1(800) protein expressed in the nucleus of the majority of proliferating cells, and the SART1(259) protein expressed in the cytosol of epithelial cancers. The SART1(259) protein is translated by the mechanism of -1 frameshifting during posttranscriptional regulation; its full-length sequence is not published yet. The two encoded proteins are thought to be involved in the regulation of proliferation. Both proteins have tumor-rejection antigens. The SART1(259) protein possesses tumor epitopes capable of inducing HLA-A2402-restricted cytotoxic T lymphocytes in cancer patients. This SART1(259) antigen may be useful in specific immunotherapy for cancer patients and may serve as a paradigmatic tool for the diagnosis and treatment of patients with atopy. The SART1(259) protein is found to be essential for the recruitment of the tri-snRNP to the pre-spliceosome in the spliceosome assembly pathway. [provided by RefSeq, Jul 2008] (NCBI Entrez Gene Database, 9092)

Genes (1419):
A1CF, AAR2, AASDHPPT, ABCF1, ABCF3, ABT1, ACIN1, ACLY, ACOT9, ACTB, ACTL6A, ACTR1A, ACTR2, ADARB2, ADD1, ADD3, ADNP, AFG2A, AFG2B, AGBL1, AGGF1, AHCYL2, AHNAK, AIFM1, AIMP1,
AIMP2, AKAP1, AKAP11, AKAP8, ALDH18A1, ALKBH2, ALPP, ALYREF, ANAPC1, ANAPC2, ANAPC7, ANKRD17, ANLN, ANXA11, ANXA2, ANXA7, AP1B1, AP2A1, AP2B1, AP2M1, AP3B1, APBB1IP, APEX1, API5, APOBEC3C,
APP, AQR, ARAP1, ARCN1, ARF4, ARF5, ARFGEF2, ARFIP1, ARGLU1, ARHGEF1, ARHGEF2, ARID1A, ARID1B, ARID5B, ARMC8, ARRB1, ASCC2, ASCC3, ASF1A, ASF1B, ASPH, ATAD3A, ATE1, ATG7, ATIC,
ATM, ATP5F1A, ATP5F1C, ATP5F1D, ATP5PB, ATP5PD, ATP5PO, ATR, ATRX, ATXN2, ATXN2L, AUH, AURKA, AURKB, BABAM1, BAZ1A, BCAS2, BCKDK, BCL7C, BCLAF1, BEND3, BID, BLM, BMS1, BRD2,
BRD4, BRD7, BRD8, BRIX1, BTAF1, BUB1, BUB1B, BUB3, BUD23, BUD31, BYSL, BZW1, BZW2, C11orf58, C19orf53, C1QBP, C9orf78, CAND1, CAPG, CAPRIN1, CAPZA1, CARD10, CAVIN1, CAVIN3, CCAR1,
CCDC12, CCDC124, CCDC59, CCDC86, CCDC88C, CCNB1, CCNT1, CCT2, CCT3, CCT4, CCT5, CCT6A, CCT7, CCT8, CD2BP2, CDC16, CDC20, CDC23, CDC27, CDC42, CDC5L, CDC73, CDK1, CDK12, CDK2AP1,
CDK3, CDK9, CDKN2AIP, CELF1, CENPV, CHCHD1, CHD1L, CHD2, CHD3, CHD4, CHD7, CHD8, CHEK1, CHERP, CHLSN, CHM, CHTF18, CIRBP, CKAP4, CKAP5, CLASP1, CLINT1, CLK3, CLP1, CLPB,
CMAS, CNBP, CNN3, CNOT1, CNOT10, CNOT12, CNOT3, CNP, COBLL1, COL17A1, COLGALT1, COPA, COPB1, COPB2, COPG1, COPG2, COPRS, COPS3, COPS5, COPS6, COPS8, CPNE3, CPSF1, CPSF2, CPSF3,
CPSF4, CPSF6, CPSF7, CPT1A, CRNKL1, CRYBG1, CS, CSDE1, CSE1L, CSK, CSNK1A1, CSNK2A1, CSNK2B, CSTF1, CSTF2, CSTF3, CTCF, CTNNA1, CTNND1, CTTN, CUL1, CUL3, CWC15, CWF19L1, DAP3,
DARS1, DARS2, DAZAP1, DBR1, DCTN1, DCTN2, DDB1, DDB2, DDOST, DDRGK1, DDX1, DDX17, DDX18, DDX19A, DDX19B, DDX21, DDX23, DDX24, DDX27, DDX28, DDX39A, DDX39B, DDX3X, DDX3Y, DDX41,
DDX42, DDX46, DDX47, DDX5, DDX50, DDX54, DDX55, DDX56, DDX6, DECR1, DEPDC7, DHCR24, DHRS2, DHX15, DHX16, DHX30, DHX35, DHX38, DHX8, DHX9, DIAPH1, DIAPH3, DIDO1, DIS3, DKC1,
DMAP1, DMWD, DNAH1, DNAJA1, DNAJC13, DNAJC9, DNM1L, DNM2, DOCK1, DOCK2, DOCK5, DOCK8, DPF2, DPY30, DRG1, DSP, DTYMK, DUS3L, DYNC1H1, DYNC1LI1, DYNC1LI2, EAPP, EBNA1BP2, ECD, ECT2,
EDC4, EEF1A1, EEF1B2, EEF1D, EEF1E1, EEF1G, EEFSEC, EFTUD2, EHD1, EHD4, EHHADH, EHMT1, EIF2AK2, EIF2B4, EIF2D, EIF2S1, EIF2S2, EIF2S3, EIF3A, EIF3B, EIF3C, EIF3D, EIF3E, EIF3F, EIF3G,
EIF3H, EIF3I, EIF3K, EIF3L, EIF3M, EIF4A1, EIF4A2, EIF4A3, EIF4B, EIF4E, EIF4G1, EIF4G2, EIF4H, EIF5B, ELAVL1, ELF2, ELP1, EMG1, EML4, ENAH, EPB41, EPB41L1, EPB41L2, EPB41L3, EPPK1,
EPRS1, EPS8L2, ERAL1, ERCC1, ERCC6L, ERH, ERI1, ESF1, ESRP2, ESYT1, ESYT2, ETF1, ETV6, EWSR1, EXOC1, EXOC2, EXOC3, EXOC4, EXOC5, EXOC7, EXOSC10, EXOSC4, EXOSC5, EXOSC6, FAF1,
FAM120A, FAM120C, FANCD2, FANCI, FAR1, FARP1, FARSB, FASN, FASTKD2, FBL, FEN1, FERMT1, FGFBP1, FHOD1, FIP1L1, FMR1, FN1, FTO, FUBP1, FUBP3, FUS, FXR1, FYTTD1, G3BP1, G3BP2,
GAPDH, GAR1, GATAD2A, GATAD2B, GCN1, GEMIN4, GEMIN5, GEMIN6, GFM1, GFM2, GMPS, GNA14, GNAS, GNB3, GNL2, GNL3, GNPAT, GOLGB1, GPATCH4, GPHN, GPKOW, GPN3, GPS2, GRB7, GRSF1,
GRWD1, GSDME, GSPT1, GTF2B, GTF2E1, GTF2E2, GTF2I, GTF3C1, GTF3C2, GTF3C3, GTF3C4, GTF3C5, GTPBP1, GTPBP10, GTPBP4, GUF1, GULP1, GVINP1, GYS1, H1-0, H1-1, H1-10, H1-2, H1-3, H1-4,
H1-5, H2BC21, H3-3A, H4C6, HACD3, HADHA, HADHB, HARS1, HARS2, HAUS7, HBS1L, HCFC1, HDAC1, HDAC2, HDLBP, HELLS, HELZ, HEXIM1, HEXIM2, HIC2, HIP1R, HIRA, HKDC1, HLTF, HMGB1,
HMGB2, HMGB3, HNF4A, HNRNPA0, HNRNPA1, HNRNPA2B1, HNRNPA3, HNRNPAB, HNRNPC, HNRNPD, HNRNPDL, HNRNPF, HNRNPH1, HNRNPH2, HNRNPH3, HNRNPK, HNRNPL, HNRNPLL, HNRNPM, HNRNPR, HNRNPU, HNRNPUL2, HOXB9, HOXC9, HP1BP3,
HPSE, HS2ST1, HSD17B4, HSDL2, HSP90AA1, HSP90AB1, HSP90B1, HSPA12A, HSPA1B, HSPA5, HSPA6, HSPA8, HSPA9, HSPB1, HSPD1, HTATSF1, HUWE1, IARS1, IFI16, IGF2BP1, IGF2BP2, IGF2BP3, IK, ILF2, ILF3,
ILK, IMP3, IMPDH2, INO80B, INTS1, INTS12, INTS13, INTS3, INTS6, INTS8, IPO5, IPO7, IPO9, IQGAP1, ISG20L2, ISY1, ITPK1, KANSL1, KARS1, KCTD12, KDM1A, KDM5B, KHDRBS1, KHSRP, KIF11,
KIF21A, KIF27, KIF2A, KIF2C, KIF4A, KIFBP, KMT2D, KNL1, KPNA1, KPNA2, KPNB1, KTI12, LAD1, LAMA5, LARP1, LARP1B, LARP4, LARP4B, LARP7, LARS1, LAS1L, LDHA, LDHB, LDLRAP1, LENG9,
LIG3, LIMS1, LIN28B, LIN7C, LMNA, LMO7, LONP1, LRPAP1, LRPPRC, LRRC1, LRRC40, LRRC47, LRRC59, LRWD1, LSG1, LSM1, LSM14A, LSM14B, LSM2, LSM3, LSM4, LSM6, LSM7, LUC7L, LUC7L2,
LUC7L3, LYAR, LYZ, MACF1, MAD1L1, MAGED2, MAGED4, MAGEE2, MAGT1, MAP1B, MAP2K2, MAP2K3, MAP2K4, MAP2K7, MAP4, MAP4K4, MAP7, MAPK12, MARCKS, MARCKSL1, MARK2, MARS1, MATR3, MAX, MBD3,
MCAT, MCM3, MCM4, MCM5, MDM2, MDN1, ME2, MED1, MED12, MED12L, MED16, MED4, MEIS1, MELK, MEPCE, METTL1, METTL13, METTL16, MFAP1, MGME1, MICU1, MICU2, MIOS, MLH1, MLKL,
MOGS, MORF4L1, MORF4L2, MPG, MPHOSPH10, MPO, MPP2, MPST, MRE11, MRM1, MRM3, MRPL11, MRPL12, MRPL15, MRPL16, MRPL18, MRPL22, MRPL40, MRPL41, MRPL44, MRPL48, MRPL58, MRPL9, MRPS11, MRPS12,
MRPS14, MRPS15, MRPS16, MRPS17, MRPS18B, MRPS18C, MRPS2, MRPS21, MRPS23, MRPS26, MRPS27, MRPS28, MRPS31, MRPS34, MRPS35, MRPS7, MRPS9, MSH2, MSH3, MSH6, MTA2, MTA3, MTDH, MTFMT, MTHFD1,
MTREX, MVP, MYBBP1A, MYCBP2, MYH9, MYO15B, N4BP2L2, NAA38, NACC1, NAP1L1, NARS1, NARS2, NAT10, NBN, NCAPD2, NCAPD3, NCAPG, NCAPH, NCDN, NCOR1, NCOR2, NCSTN, NDC80, NEDD8, NELFA,
NELFB, NELFCD, NELFE, NF1, NFATC2IP, NFIC, NFKB2, NIBAN2, NIPBL, NIPSNAP1, NME1, NME2, NMT1, NOA1, NOB1, NOC2L, NOC3L, NOC4L, NOLC1, NOM1, NONO, NOP14, NOP16, NOP53, NOP56,
NOP58, NOP9, NOTCH1, NPLOC4, NPM1, NR2C2, NR2F2, NR2F6, NRDC, NRG1, NSF, NSUN2, NSUN4, NSUN5, NUCLEOLIN, NUDC, NUDT21, NUF2, NUFIP2, NUP107, NUP153, NUP155, NUP188, NUP214, NUP37,
NUP42, NUP62, NUP88, NUP93, NUP98, NUSAP1, NXF1, OGDH, OGT, OLA1, ORC2, ORC3, OXSR1, P4HB, PA2G4, PABIR2, PABPC1, PABPC4, PABPN1, PAK1, PAK4, PAN2, PARK7, PARP1, PARP12,
PARP4, PARVA, PARVB, PATL1, PAXBP1, PAXIP1, PBRM1, PBXIP1, PCBP1, PCBP2, PCF11, PCLAF, PCNT, PDCD2L, PDCD6IP, PDF, PDLIM7, PECR, PEG10, PEG3, PELO, PELP1, PES1, PEX5, PFDN1,
PFDN4, PFDN5, PFDN6, PFKM, PFKP, PGD, PHF5A, PHGDH, PICALM, PIK3R4, PIN1, PIP4K2A, PKN2, PKP3, PLCD3, PLEC, PLK1, PLOD1, PLOD3, PLRG1, PLS3, PML, PNN, PNO1, PNPLA6,
POGZ, POLA1, POLA2, POLD1, POLD3, POLDIP3, POLE, POLR1A, POLR1C, POLR1G, POLR2A, POLR2B, POLR2C, POLR2D, POLR2E, POLR2G, POLR2H, POLR2I, POLR3A, POLR3B, POLR3C, POLR3D, POLR3E, POLR3H, POLRMT,
POP1, POP4, POP5, PPFIA1, PPIE, PPIG, PPIH, PPIL1, PPIL4, PPM1D, PPM1G, PPP1CA, PPP1R10, PPP2R1A, PPP2R1B, PPP2R2C, PPP2R2D, PRCC, PRIM1, PRIM2, PRKAG1, PRKCI, PRKD2, PRKD3, PRKDC,
PRKN, PRMT1, PRP4K, PRPF19, PRPF3, PRPF31, PRPF4, PRPF40A, PRPF6, PRPF8, PRRC2A, PRRC2C, PSMC1, PSMC2, PSMC3, PSMC4, PSMC5, PSMC6, PSMD1, PSMD11, PSMD12, PSMD13, PSMD2, PSMD3, PSME3IP1,
PSPC1, PSTPIP2, PTBP1, PTBP2, PTBP3, PTCD3, PTRH2, PUF60, PUM1, PUM2, PUM3, PURA, PUS1, PUS7, PWP1, PYCR3, QARS, RACGAP1, RAD18, RAD21, RAD50, RAD54L2, RAE1, RALY, RAMAC,
RANBP2, RANGAP1, RARS1, RARS2, RASAL3, RAVER1, RBAK, RBBP4, RBBP5, RBBP7, RBM10, RBM12, RBM14, RBM15, RBM17, RBM19, RBM25, RBM26, RBM27, RBM3, RBM33, RBM39, RBM4, RBM42, RBM45,
RBM7, RBM8A, RBMX, RCC1, RCOR1, RECQL, RFC1, RFC2, RFC3, RFC4, RFC5, RFX1, RFX5, RIF1, RING1, RIOK1, RLF, RNF130, RNF138, RNF17, RNF2, RNF32-DT, RNF4, RNH1, RNMT,
RNPS1, ROCK2, RPA1, RPL10, RPL12, RPL13, RPL15, RPL17, RPL18, RPL19, RPL21, RPL22, RPL22L1, RPL23, RPL23A, RPL24, RPL26, RPL26L1, RPL27, RPL27A, RPL3, RPL31, RPL32, RPL35, RPL36,
RPL36A, RPL37, RPL38, RPL4, RPL5, RPL6, RPL7, RPL7A, RPL8, RPLP0, RPLP1, RPLP2, RPN1, RPP30, RPP38, RPS10, RPS11, RPS12, RPS13, RPS14, RPS15, RPS15A, RPS17, RPS18, RPS19,
RPS19BP1, RPS2, RPS21, RPS23, RPS24, RPS25, RPS26, RPS27, RPS28, RPS29, RPS3, RPS3A, RPS4X, RPS4Y1, RPS4Y2, RPS6, RPS6KA4, RPS6KB2, RPS7, RPS8, RPS9, RPSA, RPUSD2, RRBP1, RREB1,
RRP12, RRP8, RRS1, RSBN1, RSL1D1, RSRC1, RTCA, RTCB, RTRAF, RUVBL1, RUVBL2, RXRB, S100A10, S100A9, SAFB2, SAP18, SCAF4, SCAF8, SCRIB, SCYL2, SDAD1, SDE2, SEC22B, SEC23A, SEC23B,
SEC24C, SEC31B, SEH1L, SENP3, SEPTIN2, SEPTIN7, SEPTIN9, SERBP1, SETX, SF3A1, SF3A2, SF3A3, SF3B1, SF3B2, SF3B3, SF3B4, SF3B5, SFI1, SFPQ, SGPL1, SHC1, SHMT2, SHOC2, SHROOM3, SIN3A,
SIRT1, SIRT7, SLC1A3, SLC25A3, SLC27A2, SLC3A2, SLC5A3, SLIRP, SLTM, SLX1B, SLX4, SLX9, SMARCA2, SMARCA5, SMARCAD1, SMARCB1, SMARCC1, SMARCC2, SMARCD1, SMARCE1, SMC1A, SMC2, SMC3, SMC4, SMCHD1,
SMN2, SMU1, SMURF2, SNAPC4, SND1, SNRNP200, SNRNP27, SNRNP40, SNRNP70, SNRPA, SNRPA1, SNRPB, SNRPB2, SNRPC, SNRPD1, SNRPD2, SNRPD3, SNRPE, SNRPF, SNRPG, SNU13, SNUPN, SNW1, SNX12, SNX2,
SOX15, SPATS2L, SPEN, SPTAN1, SPTBN1, SQSTM1, SREK1, SRP14, SRP19, SRP54, SRP68, SRP72, SRP9, SRPK1, SRPRA, SRPRB, SRRM1, SRRM2, SRRT, SRSF1, SRSF11, SRSF2, SRSF3, SRSF4, SRSF5,
SRSF6, SRSF7, SRSF9, SSB, SSBP1, SSR4, SSUH2, STAB1, STAG1, STAG2, STAT3, STAU1, STK24, STOM, STRAP, STRBP, SUB1, SUGT1, SUMO1, SUMO2, SUMO3, SUPT16H, SUPT5H, SUPV3L1, SUZ12,
SYF2, SYMPK, SYNCRIP, SYNE1, TAF12, TAF15, TAF5L, TAF9, TANC2, TAOK1, TARDBP, TARS2, TBC1D4, TBL1XR1, TBL2, TCOF1, TCP1, TDRD5, TECR, TFAM, TFB2M, TFIP11, TFPI, THAP1, THBS1,
THOC1, THOC2, THRAP3, THUMPD1, TIA1, TIAL1, TIMM10, TIMM9, TJP1, TJP2, TK1, TLN1, TLN2, TMEM109, TMEM214, TMOD3, TMPO, TNFAIP2, TNPO1, TOE1, TOP1, TOX4, TP53, TPR, TPX2,
TRA2B, TRAP1, TRIM21, TRIM25, TRIM28, TRIM29, TRIM56, TRIP12, TRIP13, TRMT10C, TRMT112, TRMT1L, TRMT2A, TRMT6, TRMT61A, TRRAP, TRUB1, TSG101, TSLIG2, TSLIG3A, TSLIG3B, TSLIG3C, TSN, TSR1, TSR2,
TSSC4, TTC27, TTK, TTLL12, TUBA1C, TUBA3E, TUBA4A, TUBB, TUBB1, TUBB3, TUBB4B, TUBG1, TUBGCP2, TUBGCP3, TUBGCP4, TUFM, TUT1, TWF1, TXNL4A, U2AF1, U2AF2, U2SURP, UBA5, UBA52, UBAP2L,
UBC, UBE2M, UBE2N, UBE2O, UBE2Q1, UBE2S, UBL4A, UBL5, UBN1, UBR5, UCHL5, UFD1, UFL1, UHRF1, UMPS, UNC45A, UPF1, UPF2, UPF3B, USO1, USP10, USP24, USP39, USP48, USP7,
UTP14A, UTP23, UTP3, VARS2, VASP, VBP1, VIM, VPS33A, VPS33B, VPS36, VPS51, VRK1, WAPL, WBP4, WDR18, WDR24, WDR26, WDR33, WDR5, WDR59, WDR6, WDR75, WIZ, WRNIP1, XAB2,
XPO5, XPO6, XRCC1, XRCC5, XRCC6, XRN2, YARS2, YBX1, YBX3, YEATS4, YLPM1, YTHDC2, YTHDF2, YTHDF3, YWHAE, YWHAQ, YY1, ZBTB7C, ZC3H11A, ZC3H15, ZC3H4, ZC3HAV1, ZC3HC1, ZCCHC10, ZCCHC3,
ZCCHC8, ZFP91, ZFR, ZMYND11, ZNF106, ZNF174, ZNF282, ZNF317, ZNF326, ZNF362, ZNF462, ZNF592, ZNF638, ZNF687, ZNF768, ZNF787, ZNHIT2, ZRANB2, ZSCAN12

Link: http://www.ncbi.nlm.nih.gov/gene/9092
